# angiotensin receptor activity

Organism: Mus musculus
Source: Gene Ontology annotations
Aspect: molecular function
Evidence codes: IBA biological aspect of ancestor; IGI genetic interaction; IMP mutant phenotype

Combining with angiotensin to initiate a change in cell activity.

Genes annotated directly (2):
- Mas1 (MAS1 proto-oncogene, G protein-coupled receptor): enables, IGI with Mas1 (part of G protein-coupled receptor signaling pathway) PMID:12829792; IMP PMID:12829792; IBA
- Mrgprh (MAS-related GPR, member H): enables, IBA

Further genes annotated to more specific terms (5):
Agtr1a, Agtr1b, Agtr2, Agtrap, Fbxw7as1

Identifier: GO:0001595
Parent terms: is a G protein-coupled peptide receptor activity
Child terms with annotated genes: angiotensin type I receptor activity (2); angiotensin type II receptor activity (5)
